Disease: hereditary spastic paraplegia 30
Species: Mus musculus
Database: Rat Genome Database disease ontology annotations
Description: A hereditary spastic paraplegia that has material basis in mutation in the KIF1A gene on chromosome 2q37.
Identifier: DOID:0110781
Synonyms: autosomal spastic paraplegia type 30; SPG30
Parent terms: is a autosomal genetic disease; is a hereditary spastic paraplegia
Child terms with annotated genes: hereditary spastic paraplegia 30B (1); hereditary spastic paraplegia 30A (1)
Evidence codes: IAGP association of genotype and phenotype; ISO sequence orthology

Genes annotated directly (1):
- Kif1a (kinesin family member 1A): IAGP from MouseDO; ISO from ClinVar PMID:16199547; ISO PMID:21487076; 1 more
